RNA-binding protein and cell line: MORC2 K562
Species: Homo sapiens
Database: ENCODE eCLIP, as collected in the RBP Gene Set Collection v1.0
Content: genes whose RNA carries reproducible eCLIP peaks of the protein in the named cell line

Bound RNAs (425):
AAMDC, ABHD17A, ABHD5, ACACA, ACAP3, ACTB, ADAM10, ADARB1, ADGRE2, AGAP1, AGAP3, AGPAT3, AGRN, AJAP1, AKIRIN2, AKT1, AKT2, ANAPC2, ANKLE2, ANKRD11, ANKRD12, ARAP1, ARF1, ARFGAP1, ARFRP1,
ARHGAP42, ARHGEF10, ARID3A, ARL6IP1, ARL6IP6, ARRDC1, ARVCF, ASPSCR1, ATG4B, ATP5F1A, ATP6V0C, ATXN2, ATXN7L3-AS1, AXIN1, B4GALNT4, BAIAP2, BBC3, BOP1, BRF1, BSG, C12orf57, C19orf25, C1orf159, CACNA2D4, CAPN12,
CAPN15, CBFA2T3, CCDC40, CD46P1, CD81, CDC42EP1, CDHR5, CDK2AP1, CDK5R2, CFL1, CHD9, CHTF18, CKB, CLOCK, CMKLR2-AS, CNOT6L, COL18A1, COX7C, CR1L, CSNK1G2, CTBP1, CTBP2, CTC1, CTCF-DT, CTDSPL,
CUX1, CYBA, CYBC1, DAZAP1, DDAH2, DEGS1, DGCR2, DHFR, DIDO1, DNAJC17, DOT1L, DPY30, DRD4, DSCR4, DVL1, E2F3, EEF1A1, EGFL7, EHMT1, ELL, ELOVL6, EPIC1, ERCC1, ERF, ESRRA,
ESYT2, EXD3, FADS1, FAM178B, FBRSL1, FBXO11, FGD5-AS1, FGF5, FGFR3, FGFR4, FH, FIS1, FMC1, FOXK2, FSCN1, G3BP1, GAB3, GAK, GALNT12, GAPDH, GAS6, GATA2, GATA2-AS1, GCNT1, GET4,
GLUL, GNA11, GNB1L, GP1BB, GPSM1, GPX4, GRB10, GSE1, GSTP1, GUK1, GUSBP1, H2AC11, H4C5, HDAC10, HDAC7, HFM1, HIC2, HIPK3, HMGA1, HMGB1, HMGN2, HNRNPA0, HNRNPAB, HNRNPD-DT, HNRNPF,
ICAM5, IER3, IER5, IPO13, JAG2, KAZALD1, KBTBD11-OT1, KCNJ6, KCNQ1OT1, KCTD2, KDM4B, KDM6B, KIF22, KLF16, KPNA2, LDHC, LIMD1-AS1, LIMS1, LINC00470, LINC01623, LINC01667, LINC02878, LINC03124, LRCH4, LRP5,
LTBP4, LUC7L2, MACROD1, MAD1L1, MAFG, MAP1LC3B, MAPK12, MARCHF6, MAT2A, MC1R, MEGF6, MELTF, MEMO1, MIB2, MICALL2, MIR126, MIR142, MIR142HG, MIR17HG, MIR19A, MIR20A, MIR23AHG, MIR27A, MIR3667HG, MIR451A,
MLLT1, MORF4L1, MRPS6, MSH3, MT2A, MTSS1, MUC16, NACC2, NALT1, NBAS, NCKAP5, NDST1, NECAB3, NFIX, NHERF2, NKX3-2, NLRP6, NME4, NOL4L, NOXA1, NPHP4, NUP210, OAZ1, OGFOD2, PAK4,
PCGF3, PCSK6, PDE3A, PDXK, PFKL, PGAP6, PHF2, PIAS4, PID1, PIDD1, PIEZO1, PIGQ, PIP5K1C, PKNOX1, PKP4, PLCG2, PLEC, PLIN1, PLXNA1, PLXNA3, PNKP, POLG-DT, PPARGC1B, PPP2R2D, PPP2R5C,
PPP5C, PPP6R3, PPT2-EGFL8, PREX1, PRKAR1B, PRPF6, PSEN2, PTBP1, PTDSS2, PTMA, PTMS, PTP4A1, PTP4A3, PTPN1, PUF60, QSER1, R3HDM4, RABL6, RACK1, RASGEF1C, RASSF1, RB1, RBM14, RBM14-RBM4, RECQL5,
RELT, RER1, RGS20, RILPL1, RN7SKP115, RN7SKP130, RN7SKP154, RN7SKP163, RN7SKP175, RN7SKP176, RN7SKP200, RN7SKP214, RN7SKP230, RN7SKP255, RN7SKP291, RN7SKP297, RN7SKP36, RN7SKP37, RN7SKP45, RN7SKP47, RN7SKP71, RN7SKP72, RN7SKP79, RN7SKP8, RN7SKP80,
RN7SKP9, RN7SKP90, RN7SKP91, RNA5SP216, RNF126, RNF166, RNPS1, RNU7-1, RPL11, RPL12, RPL13, RPL14, RPL22, RPL30, RPL35A, RPL37, RPL8, RPS12, RPS15A, RPS6, RRAS2, RRM2, RRP7BP, RYR2, SACK1D,
SAP25, SBNO2, SCARNA2, SDC3, SDF2L1, SDF4, SEC14L1, SEL1L2, SEMA4C, SEPTIN5, SGMS1, SGPL1, SH3BP1, SHROOM1, SKI, SLC19A1, SLC5A3, SLC6A8, SLCO5A1, SLX9, SMPD4BP, SND1, SNORD118, SPPL2B, SREBF1,
SSBP3, SSBP4, SSTR3, SSU72, STARD7, STX6, STXBP2, SUMO3, SUN1, SYCP2L, SYNCRIP, TACC3, TAF4, TAL1, TBCD, TCF3, TELO2, TERC, TGIF1, THEM7P, THUMPD3-AS1, TK1, TMBIM6, TMC6, TMEM107,
TMEM181, TMEM74B, TNFRSF1B, TNKS, TOR4A, TPD52L1, TPM4, TPST2, TRAM1, TRIM65, TRRAP, TSC2, TSNARE1, TTN, TTYH3, TUBA1B, TVP23C, TVP23C-CDRT4, UBAC2, UBALD1, UBE2I, UBE2J2, ULK1, UNKL, USP1,
UVSSA, VAPA, VAV3, WDR1, WDR4, WDR5, WEE1, YWHAZ, ZBTB7A, ZC3H7A, ZDHHC8, ZFPM1, ZFYVE21, ZFYVE28, ZNF148, ZNF22, ZNF276, ZNF3, ZNF316, ZNF536, ZNF574, ZNF707, ZNF767P, ZNF787, ZYX
